Organism: Drosophila melanogaster
Source: Alliance of Genome Resources disease annotations
Evidence codes: IEA electronic annotation

Associated genes (2):
- Ccn (Ccn): marker via orthology, IEA based on CCN1 (Hsa)
- Pfrx (6-phosphofructo-2-kinase): implicated via orthology, IEA based on Pfkfb3 (Mmu)

Further genes annotated to more specific terms (35):
- Acer (Angiotensin-converting enzyme-related)
- Ance (Angiotensin converting enzyme)
- Ant2 (Adenine nucleotide translocase 2)
- CG13473 (uncharacterized protein)
- CG7497 (uncharacterized protein)
- Dcp-1 (Death caspase-1)
- Decay (Death executioner caspase related to Apopain/Yama)
- dhd (deadhead)
- Drice (Death related ICE-like caspase)
- Dsp1 (Dorsal switch protein 1)
- Egfr (Epidermal growth factor receptor)
- FoxP (Forkhead box P)
- fw (furrowed)
- Gel (Gelsolin)
- Gprk1 (G protein-coupled receptor kinase 1)
- Hasp (Hig-anchoring scaffold protein)
- Hr3 (Hormone receptor 3)
- Hsc70-3 (Heat shock protein 70 cognate 3)
- Mhc (Myosin heavy chain)
- mys (myospheroid)
- Nos (Nitric oxide synthase)
- Nurf-38 (Nucleosome remodeling factor - 38kD)
- Octbeta2R (Octopamine beta2 receptor)
- Octbeta3R (Octopamine beta3 receptor)
- qua (quail)
- RpS6 (Ribosomal protein S6)
- sesB (stress-sensitive B)
- Sh (Shaker)
- Sirt1 (Sirtuin 1)
- Smox (Smad on X)
- Stat92E (Signal-transducer and activator of transcription protein at 92E)
- Tace (tace)
- Trx2 (Thioredoxin 2)
- TrxT (Thioredoxin T)
- usp (ultraspiracle)

Disease: extrinsic cardiomyopathy
A cardiomyopathy that is characterized by the pathology occurring outside of the myocardium.
Identifier: DOID:3978
Parent terms: is a cardiomyopathy
Child terms with annotated genes: alcoholic cardiomyopathy (5); myocarditis (30)
